Organism: Homo sapiens
Source: Biocyc, Enrichment Map gene sets

Genes (11):
CAT, GPX8, GPX1, SOD2, GPX7, SOD3, GPX6, GPX2, GPX3, GPX5, SOD1

Pathway: reactive oxygen species degradation
Identifier: DETOX1-PWY-1
